negative regulation of supramolecular fiber organization
Bos taurus, Gene Ontology annotations

Any process that stops, prevents or reduces the frequency, rate or extent of fibril organization.

Identifier: GO:1902904
Parent terms: is a negative regulation of cellular component organization; is a regulation of supramolecular fiber organization
Regulates: negatively regulates supramolecular fiber organization
Child terms with annotated genes: negative regulation of microtubule depolymerization (17); negative regulation of actin filament depolymerization (30); negative regulation of actin filament polymerization (39); negative regulation of microtubule polymerization (8); negative regulation of actin filament bundle assembly (12); negative regulation of actin nucleation (7); negative regulation of sarcomere organization (1); negative regulation of amyloid fibril formation (6)
Aspect: biological process
Evidence codes: IDA direct assay

Genes annotated directly (1):
- CSN1S1 (casein alpha s1): involved in, IDA PMID:22155633

Further genes annotated to more specific terms (94):
- TMOD3 (tropomodulin 3)
- TWF1 (twinfilin actin binding protein 1)
- PAK2 (p21 (RAC1) activated kinase 2)
- WAS (WASP actin nucleation promoting factor)
- PFDN5 (prefoldin subunit 5)
- CYRIB (CYFIP related Rac1 interactor B)
- CAV3 (caveolin 3)
- LMOD1 (leiomodin 1)
- TMOD4 (tropomodulin 4)
- VILL (villin like)
- SVIL (supervillin)
- SNCA (synuclein alpha)
- LIMA1 (LIM domain and actin binding 1)
- CDH5 (cadherin 5)
- CKAP2 (cytoskeleton associated protein 2)
- SWAP70 (switching B cell complex subunit SWAP70)
- CAMSAP2 (calmodulin regulated spectrin associated protein family member 2)
- EPS8 (EGFR pathway substrate 8, signaling adaptor)
- TMSB4 (thymosin beta-4-like)
- INPP5K (inositol polyphosphate-5-phosphatase K)
- SPTBN1 (spectrin beta, non-erythrocytic 1)
- GAS2L2 (growth arrest specific 2 like 2)
- KANK3 (KN motif and ankyrin repeat domains 3)
- GMFB (glia maturation factor beta)
- APOE (apolipoprotein E)
- LDLR (low density lipoprotein receptor)
- PIK3CA (phosphatidylinositol-4,5-bisphosphate 3-kinase catalytic subunit alpha)
- SPTBN4 (spectrin beta, non-erythrocytic 4)
- MAPRE1 (microtubule associated protein RP/EB family member 1)
- KANK1 (KN motif and ankyrin repeat domains 1)
- MAP2 (microtubule associated protein 2)
- LMOD3 (leiomodin 3)
- MYOC (myocilin)
- CIB1 (calcium and integrin binding 1)
- ARPIN (actin related protein 2/3 complex inhibitor)
- F11R (F11 receptor)
- ADD2 (adducin 2)
- BMERB1 (bMERB domain containing 1)
- AVIL (advillin)
- PRKCD (protein kinase C delta)
- SSH2 (slingshot protein phosphatase 2)
- SSH1 (slingshot protein phosphatase 1)
- CAPZA1 (capping actin protein of muscle Z-line subunit alpha 1)
- GMFG (glia maturation factor gamma)
- HIP1R (huntingtin interacting protein 1 related)
- SPTB (spectrin beta, erythrocytic)
- NAV3 (neuron navigator 3)
- CAPG (capping actin protein, gelsolin like)
- DLC1 (DLC1 Rho GTPase activating protein)
- ARHGEF18 (Rho/Rac guanine nucleotide exchange factor 18)
- CORO1B (coronin 1B)
- CLU (clusterin)
- TTBK2 (tau tubulin kinase 2)
- INPP5J (inositol polyphosphate-5-phosphatase J)
- CAPZA2 (capping actin protein of muscle Z-line subunit alpha 2)
- CAMSAP1 (calmodulin regulated spectrin associated protein 1)
- RAB40B (RAB40B, member RAS oncogene family)
- EML2 (EMAP like 2)
- ARHGEF2 (Rho/Rac guanine nucleotide exchange factor 2)
- RHPN2 (rhophilin Rho GTPase binding protein 2)
- CAPZB (capping actin protein of muscle Z-line subunit beta)
- CGNL1 (cingulin like 1)
- CLASP1 (cytoplasmic linker associated protein 1)
- HDGFL3 (HDGF like 3)
- TMOD2 (tropomodulin 2)
- CLIP3 (CAP-Gly domain containing linker protein 3)
- KATNB1 (katanin regulatory subunit B1)
- PICK1 (protein interacting with PRKCA 1)
- TUBB4A (tubulin beta 4A class IVa)
- VIL1 (villin 1)
- TMOD1 (tropomodulin 1)
- PHLDB2 (pleckstrin homology like domain family B member 2)
- CAPZA3 (capping actin protein of muscle Z-line subunit alpha 3)
- TWF2 (twinfilin actin binding protein 2)
- ADD3 (adducin 3)
- APC (APC regulator of WNT signaling pathway)
- SCIN (scinderin)
- DNAI3 (dynein axonemal intermediate chain 3)
- CLASP2 (cytoplasmic linker associated protein 2)
- SSH3 (slingshot protein phosphatase 3)
- TAOK1 (TAO kinase 1)
- CORO1A (coronin 1A)
- PFDN2 (prefoldin subunit 2)
- WASF2 (WASP family member 2)
- KANK4 (KN motif and ankyrin repeat domains 4)
- PLEKHH2 (pleckstrin homology, MyTH4 and FERM domain containing H2)
- SPEF1 (sperm flagellar 1)
- PFDN6 (prefoldin subunit 6)
- KANK2 (KN motif and ankyrin repeat domains 2)
- ARFGEF1 (ADP ribosylation factor guanine nucleotide exchange factor 1)
- TBCD (tubulin folding cofactor D)
- LMOD2 (leiomodin 2)
- SPTBN2 (spectrin beta, non-erythrocytic 2)
- GSN (gelsolin)
